Organism: Homo sapiens
Source: Enrichr library Rummagene transcription factors
Set type: gene sets mined from supplementary tables of open-access papers
Resource: https://rummagene.com/

Genes (65):
- MICA (MHC class I polypeptide-related sequence A)
- TIMP1 (TIMP metallopeptidase inhibitor 1)
- MT1X (metallothionein 1X)
- IFITM3 (interferon induced transmembrane protein 3)
- FNDC4 (fibronectin type III domain containing 4)
- ZBP1 (Z-DNA binding protein 1)
- CCND3 (cyclin D3)
- IFI30 (IFI30 lysosomal thiol reductase)
- MAB21L2 (mab-21 like 2)
- MAP3K14 (mitogen-activated protein kinase kinase kinase 14)
- MT2A (metallothionein 2A)
- ARHGEF3 (Rho guanine nucleotide exchange factor 3)
- STARD5 (StAR related lipid transfer domain containing 5)
- IMPA2 (inositol monophosphatase 2)
- GAK (cyclin G associated kinase)
- IL1RN (interleukin 1 receptor antagonist)
- SPSB1 (splA/ryanodine receptor domain and SOCS box containing 1)
- PPM1K (protein phosphatase, Mg2+/Mn2+ dependent 1K)
- IFNLR1 (interferon lambda receptor 1)
- CCNA1 (cyclin A1)
- STAT1 (signal transducer and activator of transcription 1)
- IGFBP2 (insulin like growth factor binding protein 2)
- P2RY6 (pyrimidinergic receptor P2Y6)
- SLC15A3 (solute carrier family 15 member 3)
- MX2 (MX dynamin like GTPase 2)
- STAP1 (signal transducing adaptor family member 1)
- BAG1 (BAG cochaperone 1)
- SCO2 (synthesis of cytochrome C oxidase 2)
- MICB (MHC class I polypeptide-related sequence B)
- AIM2 (absent in melanoma 2)
- NRN1 (neuritin 1)
- BCL3 (BCL3 transcription coactivator)
- MAX (MYC associated transcriptional regulator X)
- MCOLN2 (mucolipin TRP cation channel 2)
- SUN2 (Sad1 and UNC84 domain containing 2)
- RGS1 (regulator of G protein signaling 1)
- TAGAP (T cell activation RhoGTPase activating protein)
- RASSF4 (Ras association domain family member 4)
- CEBPD (CCAAT enhancer binding protein delta)
- NT5C3A (5'-nucleotidase, cytosolic IIIA)
- DDIT4 (DNA damage inducible transcript 4)
- EHD4 (EH domain containing 4)
- FUT4 (fucosyltransferase 4)
- WHAMM (WASP homolog associated with actin, golgi membranes and microtubules)
- TRIM25 (tripartite motif containing 25)
- IFITM2 (interferon induced transmembrane protein 2)
- STAT2 (signal transducer and activator of transcription 2)
- ADM (adrenomedullin)
- ZNF385B (zinc finger protein 385B)
- SSBP3 (single stranded DNA binding protein 3)
- SECTM1 (secreted and transmembrane 1)
- CD74 (CD74 molecule)
- CREB3L3 (cAMP responsive element binding protein 3 like 3)
- TREX1 (three prime repair exonuclease 1)
- RETREG1 (reticulophagy regulator 1)
- ARG2 (arginase 2)
- MX1 (MX dynamin like GTPase 1)
- IRF7 (interferon regulatory factor 7)
- ALYREF (Aly/REF export factor)
- TBX3 (T-box transcription factor 3)
- SERPINE1 (serpin family E member 1)
- TMEM255A (transmembrane protein 255A)
- HPSE (heparanase)
- JUNB (JunB proto-oncogene, AP-1 transcription factor subunit)
- PTMA (prothymosin alpha)

Set: PMC4077721-NIHMS539023-supplement-1.pdf-0-IRF2 IRF2
Study: PMC4077721
